Set: A375
Species: Homo sapiens
Database: Harmonizome dataset CCLE Cell Line Gene Mutation Profiles
Set type: cell line
Association: gene-cell line associations by mutation of gene in cell line
Measurement: gene mutation by hybrid capture sequencing

Genes (87):
- TRRAP (transformation/transcription domain associated protein)
- HNF1B (HNF1 homeobox B)
- MAPKAPK3 (MAPK activated protein kinase 3)
- MECOM (MDS1 and EVI1 complex locus)
- MAP3K14 (mitogen-activated protein kinase kinase kinase 14)
- CDK10 (cyclin dependent kinase 10)
- CEP43 (centrosomal protein 43)
- MYH9 (myosin heavy chain 9)
- TAF1L (TATA-box binding protein associated factor 1 like)
- GRIA3 (glutamate ionotropic receptor AMPA type subunit 3)
- SGK3 (serum/glucocorticoid regulated kinase family member 3)
- CYP24A1 (cytochrome P450 family 24 subfamily A member 1)
- MTOR (mechanistic target of rapamycin kinase)
- ADGRG4 (adhesion G protein-coupled receptor G4)
- CDK11B (cyclin dependent kinase 11B)
- CHD1 (chromodomain helicase DNA binding protein 1)
- DACH1 (dachshund family transcription factor 1)
- EPHB6 (EPH receptor B6)
- KALRN (kalirin RhoGEF kinase)
- NFKB1 (nuclear factor kappa B subunit 1)
- RECQL4 (RecQ like helicase 4)
- VEGFC (vascular endothelial growth factor C)
- BRAF (B-Raf proto-oncogene, serine/threonine kinase)
- TRIM33 (tripartite motif containing 33)
- UNC13C (unc-13 homolog C)
- MAML3 (mastermind like transcriptional coactivator 3)
- EP300 (EP300 lysine acetyltransferase)
- RUNX1 (RUNX family transcription factor 1)
- ADAM17 (ADAM metallopeptidase domain 17)
- CLTCL1 (clathrin heavy chain like 1)
- HERC2 (HECT and RLD domain containing E3 ubiquitin protein ligase 2)
- DRD2 (dopamine receptor D2)
- MAF (MAF bZIP transcription factor)
- ASTN1 (astrotactin 1)
- PDGFRA (platelet derived growth factor receptor alpha)
- PGGT1B (protein geranylgeranyltransferase type I subunit beta)
- ZNF521 (zinc finger protein 521)
- ILK (integrin linked kinase)
- SLC45A3 (solute carrier family 45 member 3)
- NR1H2 (nuclear receptor subfamily 1 group H member 2)
- PDE4DIP (phosphodiesterase 4D interacting protein)
- FLI1 (Fli-1 proto-oncogene, ETS transcription factor)
- PGR (progesterone receptor)
- FGFR2 (fibroblast growth factor receptor 2)
- NPR1 (natriuretic peptide receptor 1)
- THBS3 (thrombospondin 3)
- FN1 (fibronectin 1)
- TP53 (tumor protein p53)
- KLK7 (kallikrein related peptidase 7)
- ROBO2 (roundabout guidance receptor 2)
- CDKN2A (cyclin dependent kinase inhibitor 2A)
- PRKDC (protein kinase, DNA-activated, catalytic subunit)
- ETV1 (ETS variant transcription factor 1)
- NFIA (nuclear factor I A)
- SULF1 (sulfatase 1)
- PIK3C2G (phosphatidylinositol-4-phosphate 3-kinase catalytic subunit type 2 gamma)
- ZNF331 (zinc finger protein 331)
- EDNRA (endothelin receptor type A)
- NOTCH3 (notch receptor 3)
- TERT (telomerase reverse transcriptase)
- TTN (titin)
- AKAP4 (A-kinase anchoring protein 4)
- PTPRD (protein tyrosine phosphatase receptor type D)
- ADAM28 (ADAM metallopeptidase domain 28)
- MCF2 (MCF.2 cell line derived transforming sequence)
- LRP1 (LDL receptor related protein 1)
- NACA (nascent polypeptide associated complex subunit alpha)
- DNMT1 (DNA methyltransferase 1)
- MSH3 (mutS homolog 3)
- PRP4K (pre-mRNA processing factor kinase PRP4K)
- CREB3L2 (cAMP responsive element binding protein 3 like 2)
- MAP3K1 (mitogen-activated protein kinase kinase kinase 1)
- MAPK14 (mitogen-activated protein kinase 14)
- MLLT3 (MLLT3 super elongation complex subunit)
- EPHA6 (EPH receptor A6)
- HGF (hepatocyte growth factor)
- BCR (BCR activator of RhoGEF and GTPase)
- NCAM1 (neural cell adhesion molecule 1)
- AKAP9 (A-kinase anchoring protein 9)
- AKAP12 (A-kinase anchoring protein 12)
- BIRC6 (baculoviral IAP repeat containing 6)
- GUCY2C (guanylate cyclase 2C)
- NPAP1 (nuclear pore associated protein 1)
- TRPS1 (transcriptional repressor GATA binding 1)
- TRIM36 (tripartite motif containing 36)
- BRD2 (bromodomain containing 2)
- CDK13 (cyclin dependent kinase 13)
